Lung_Gao10_26genes
Homo sapiens, GeneSigDB

Table 3. Differentiate expressed miRNAs identified in NSCLC and their target prediction

Tissue: Lung
Study organism: Human
Platform: miRNA Array
Source paper: PMID 20363096, Table31

Genes (21):
- MIR100 (microRNA 100)
- MIR126 (microRNA 126)
- MIR130A (microRNA 130a)
- MIR135B (microRNA 135b)
- MIR143 (microRNA 143)
- MIR193B (microRNA 193b)
- MIR21 (microRNA 21)
- MIR24-2 (microRNA 24-2)
- MIR26B (microRNA 26b)
- MIR29A (microRNA 29a)
- MIR29C (microRNA 29c)
- MIR30A (microRNA 30a)
- MIR30D (microRNA 30d)
- MIR31 (microRNA 31)
- MIR338 (microRNA 338)
- MIR412 (microRNA 412)
- MIR451A (microRNA 451a)
- MIR504 (microRNA 504)
- MIR645 (microRNA 645)
- MIR652 (microRNA 652)
- MIR660 (microRNA 660)
